Organism: Homo sapiens
Source: ChEA3 tissue library, prostate
Content: genes co-expressed with the factor in samples of this tissue

Co-expressed genes (300):
RP11-25D10.1, OR10J7P, OR10J8P, RBMY2GP, RPS21P8, RP11-1325J9.1, PGBD4P5, RP11-31A23.1, IGKV2D-14, RP11-467L19.6, ELL2P4, CTD-2062O1.1, ZACNP1, OR10G8, RP11-521F1.1, RP5-1012F16.2, ZNF736P3Y, OR6C74, PRAMEF31P, OR5D15P, OR10J9P, RP11-2G1.2, OR9G2P, OR7G1, OR1D5,
RP11-344N17.11, OR5L2, RP11-508N22.11, RP11-323C15.1, OR5AK2, TAS2R16, OR4K13, TRIM60P8Y, RP11-510M2.8, OR4H12P, REXO1L9P, OR4M1, IGKV3D-34, RP11-185H22.1, RP11-560A7.1, CST2P1, RP11-1081L13.5, SUMO2P5, ZNF92P2, CYP3A54P, TAAR2, RP1-209B9.2, RP11-162I7.2, RP11-485B17.3, OR4A46P,
PRAMEF30P, RP11-31H15.2, OR5B17, RP11-14J7.1, RP1-225L15.1, IGKV3OR22-2, OR7A1P, AKR1B1P8, IGLV3-24, RP11-646E18.3, RP11-552E4.5, ARF1P3, KIR2DL5B, OPN1LW, BTBD7P2, MTCO2P32, TRMT112P4, RP11-104D21.2, OR1I1, ACTR3BP5, OR10G5P, RP11-467N20.6, RP11-22K10.1, CYCSP44, RP11-529A4.10,
RP13-977E11.1, MTND4LP2, GCNT1P2, OR4A50P, OR3B1P, RP11-536P16.4, IGLV3-7, RP11-75N20.2, OR7G3, OR9I3P, AC090955.5, SLC2AXP1, RP1-269O5.3, LL22NC03-48A11.14, RP11-294J22.5, OR5M4P, KRTAP10-2, RP11-485B17.12, AC005042.3, IGLJ5, RP11-347H15.6, SSX11P, RP11-118M12.2, TAAR4P, RP11-408E5.8,
RP11-813B8.2, RP11-463M14.1, RP11-790L1.3, LLNLF-191E4.2, OR5H7P, RP11-501H19.2, RP11-159K7.1, OR7E97P, AC137675.1, RP11-598G2.1, AC013442.1, IGKV2D-19, RP11-529A4.5, RP11-407A16.8, RP11-464I4.1, AC004866.1, AC053503.2, AGGF1P5, RP11-75A9.1, TSPY23P, OR5BQ1P, KRTAP9-10P, GEMIN2P1, RP11-309H21.4, RP13-526J3.1,
RP5-824H1.1, GPM6BP3, RP5-1193P9.4, AC009161.1, RP11-432M8.14, ARAFP3, RP11-432M8.21, HNRNPDP2, AC005178.1, RPS29P25, RP11-79J24.1, RP11-168J5.2, GS1-388B5.8, RP11-169E6.3, RP3-378P9.1, RP11-229C3.4, KRT19P6, TSPY24P, KB-288A10.19, RP11-700E23.3, RP11-29A2.1, RP11-365P13.6, REXO1L5P, RP11-993B23.1, NPS,
CTD-2526A2.6, IGLJ4, IGKV1D-32, RP11-576N17.6, OR5BM1P, RP11-272G22.1, PPBPP1, SEPTIN2P1, GAPDHP57, RP11-617O8.1, IGHV8-51-1, TRIM60P3Y, AC010518.3, CTB-83J4.3, RP11-810P12.6, MTND3P24, MTCO1P56, RP11-51L5.1, CSTP2, RP11-42I10.3, RP4-608O15.4, RP11-758B24.1, RP4-657M3.2, GU182357.6, RP11-719C20.1,
LIN28AP2, RP11-483E23.5, KRTAP9-4, RP6-43L17.2, OR5BN2P, AC097463.1, IGHVIII-5-1, RP11-25L5.2, CTD-2200P10.3, RPL12P46, RP11-2G1.3, RP1-107N3.2, KRTAP19-4, RP11-158O16.1, RAC1P8, RP11-483E23.7, RP11-429G17.2, RP11-339A11.3, RP11-716D19.1, RP11-552J9.13, ELOCP4, TRMT112P1, OR8I4P, RP11-626K17.2, RP11-776A13.4,
LCE3B, CTD-2008P7.7, MED15P4, AE000659.41, IGKV3-25, IGHVIII-82, AL133475.1, RPS28P1, RP11-561G1.3, RP11-323K10.1, RP11-161P17.2, AC006335.10, AC008746.9, RP11-44I10.5, RP11-2P2.1, RPL22P5, KIR2DL2, RP4-655C5.7, RP11-643N23.1, RP11-543F8.3, RP11-15E18.3, RP1-37N7.7, RP11-284H12.1, MTND2P3, RP13-77O11.12,
RP1-197J16.1, AC017019.1, RP11-373F14.2, OR10AK1P, IGHD2-8, UBE2V1P10, DUX4L31, OR7A18P, RP11-536P16.8, AP000358.5, RP1-66C13.1, AC027124.3, RP11-441G8.1, PNPLA4P1, CT47A10, CT47A2, CT47A3, CT47A4, CT47A5, CT47A8, CT47A9, RP11-492L8.1, BRK1P2, AC097463.2, MTCYBP6,
RP11-474O21.2, RP4-668E10.3, IGHVIII-67-2, IGLVIV-64, AC007322.5, OR1S1, TSPY18P, TSPY19P, COX6B1P7, IGHVII-51-2, RP11-19P22.3, RP6-166C19.16, RP11-373F14.1, RP11-295P22.3, RP11-366N18.5, RP11-1058G23.1, RP11-144A16.5, TRDJ4, AC008641.1, RP11-1437A8.2, AC114755.2, AC063956.1, AC063956.2, PLCE1P1, RP11-12D5.6,
CTD-3216D2.4, PDCL2P2, RP13-359K18.1, HNRNPDLP3, TRDJ1, RP11-390C19.1, IGHVIII-25-1, IGHVII-67-1, SLC25A1P2, IGHD2-15, RP11-651H2.1, CH17-184J24.5, DEFB114, AC005042.1, AC006499.9, AC008622.1, AC010518.2, AC011380.1, AC012363.1, AC016734.1, AC018902.1, AC022210.1, AC026449.1, AC055866.1, AC069499.1

Transcription factor: DBX1 (developing brain homeobox 1)
